# oxidoreductase activity, acting on diphenols and related substances as donors, cytochrome as acceptor (GO:0016681)

Organism: Saccharomyces cerevisiae
Source: YeastEnrichr library GO Molecular Function 2018
Set type: genes annotated to a Gene Ontology molecular function

Genes (9):
QCR7, QCR10, QCR9, QCR2, COB, COR1, QCR6, QCR8, RIP1
